GDP biosynthetic process
Escherichia coli K-12, Gene Ontology annotations

The chemical reactions and pathways resulting in the formation of GDP, guanosine 5'-diphosphate.

Identifier: GO:0046711
Synonyms: GDP anabolism; GDP biosynthesis; GDP formation; GDP synthesis
Parent terms: is a purine ribonucleotide biosynthetic process; is a purine ribonucleoside diphosphate biosynthetic process; is a GDP metabolic process
Aspect: biological process
Evidence codes: IBA biological aspect of ancestor

Genes annotated directly (1):
- gmk (guanylate kinase): involved in, IBA
